GO term: RNA polymerase binding
Species: Gallus gallus
Database: Gene Ontology annotations
Description: Binding to an RNA polymerase molecule or complex.
Identifier: GO:0070063
Parent terms: is a enzyme binding
Child terms with annotated genes: RNA polymerase core enzyme binding (43)
Aspect: molecular function
Evidence codes: IBA biological aspect of ancestor; IEA electronic annotation

Genes annotated directly (2):
- TCERG1 (transcription elongation regulator 1): enables, IEA; IBA
- TCERG1L (transcription elongation regulator 1 like): enables, IEA; IBA

Genes annotated directly: enables, IEA (11):
NEDD4, A0A8V0ZS95, BIN1, BRCA1, RRN3, CCNT1, STOM, GSG1, YTHDC2, CCNT2, TAF10

Further genes annotated to more specific terms (43):
A0A8V0YCN1, A0A8V0ZKV7, AGO1, AGO2, AHR1A, AR, CDC73, CTDP1, CTR9, ELOF1, ELP2, ERBB2, ERCC4, ESR1, GPN1, HNRNPU, LEO1, MAF1, NOP58, PAF1, PCF11, PCIF1, RECQL5, RPAP2, RPRD1A,
RPRD1B, RPRD2, RTF1, RTRAF, SCAF4, SCAF8, SMYD2, SMYD3, SPTY2D1, SUPT4H1, TAF7, TBP, URI1, UVSSA, WAC, WDR43, ZNF326, ZNHIT6
